# nucleotide biosynthetic process

Organism: Gallus gallus
Source: Gene Ontology annotations
Aspect: biological process
Evidence codes: IEA electronic annotation

The chemical reactions and pathways resulting in the formation of nucleotides, any nucleoside that is esterified with (ortho)phosphate or an oligophosphate at any hydroxyl group on the glycose moiety; may be mono-, di- or triphosphate; this definition includes cyclic-nucleotides (nucleoside cyclic phosphates).

Genes annotated directly: involved in, IEA (7):
NMNAT2, NMNAT3, PRPSAP1, PRPSAP2, PRPS2, NMNAT1, PRPS1L1

Further genes annotated to more specific terms (127):
- A0A8V0XCV0
- A0A8V0Y3Y6
- A0A8V0Z941
- A0A8V1AAU9
- A0A8V1ACL2
- ADA (adenosine deaminase)
- ADCY1 (adenylate cyclase 1)
- ADCY2 (adenylate cyclase 2)
- ADCY3 (adenylate cyclase 3)
- ADCY5 (adenylate cyclase 5)
- ADCY6 (adenylate cyclase 6)
- ADCY7 (adenylate cyclase 7)
- ADCY8 (adenylate cyclase 8)
- ADCY9 (adenylate cyclase 9)
- ADK (adenosine kinase)
- ADSL (adenylosuccinate lyase)
- ADSS1 (adenylosuccinate synthase 1)
- ADSS2 (adenylosuccinate synthase 2)
- AFMID (arylformamidase)
- AK1 (adenylate kinase 1)
- AK2 (adenylate kinase 2)
- AK3 (adenylate kinase 3)
- AK4 (adenylate kinase 4)
- AK9 (adenylate kinase 9)
- AMPD1 (adenosine monophosphate deaminase 1)
- AMPD2 (adenosine monophosphate deaminase 2)
- AMPD3 (adenosine monophosphate deaminase 3)
- APRT (adenine phosphoribosyltransferase)
- APRTL (adenine phosphoribosyltransferase like)
- ASPDH (aspartate dehydrogenase domain containing)
- ATIC (5-aminoimidazole-4-carboxamide ribonucleotide formyltransferase/IMP cyclohydrolase)
- ATP5B (ATP synthase, H+ transporting, mitochondrial F1 complex, beta polypeptide)
- ATP5C1 (ATP synthase, H+ transporting, mitochondrial F1 complex, gamma polypeptide 1)
- ATP5D (ATP synthase, H+ transporting, mitochondrial F1 complex, delta subunit)
- ATP5E (ATP synthase, H+ transporting, mitochondrial F1 complex, epsilon subunit)
- ATP5F1AW (ATP synthase F1 subunit alpha W chromosome)
- ATP5F1AZ (ATP synthase F1 subunit alpha Z chromosome)
- ATP5G1 (ATP synthase, H+ transporting, mitochondrial Fo complex subunit C1 (subunit 9))
- ATP5G2 (ATP synthase, H+ transporting, mitochondrial Fo complex subunit C2 (subunit 9))
- ATP5G3 (ATP synthase, H+ transporting, mitochondrial Fo complex subunit C3 (subunit 9))
- ATP5H (ATP synthase, H+ transporting, mitochondrial Fo complex subunit D)
- ATP5I (ATP synthase, H+ transporting, mitochondrial Fo complex subunit E)
- ATP5J (ATP synthase, H+ transporting, mitochondrial Fo complex subunit F6)
- ATP5J2 (ATP synthase, H+ transporting, mitochondrial Fo complex subunit F2)
- ATP5L (ATP synthase, H+ transporting, mitochondrial Fo complex subunit G)
- ATP5O (ATP synthase, H+ transporting, mitochondrial F1 complex, O subunit)
- ATP5PB (ATP synthase peripheral stalk-membrane subunit b)
- CAD (carbamoyl-phosphate synthetase 2, aspartate transcarbamylase, and dihydroorotase)
- CDA (cytidine deaminase)
- CDADC1 (cytidine and dCMP deaminase domain containing 1)
- CHST4 (carbohydrate sulfotransferase 4)
- CKB (creatine kinase B)
- CMPK1 (cytidine/uridine monophosphate kinase 1)
- CMPK2 (cytidine/uridine monophosphate kinase 2)
- COX11 (COX11, cytochrome c oxidase copper chaperone)
- CTPS1 (CTP synthase 1)
- CTPS2 (CTP synthase 2)
- DCK (deoxycytidine kinase)
- DCK2 (deoxycytidine kinase 2)
- DGUOK (deoxyguanosine kinase)
- DHODH (dihydroorotate dehydrogenase (quinone))
- DTYMK (deoxythymidylate kinase)
- DUT (deoxyuridine triphosphatase)
- FAM210B (family with sequence similarity 210 member B)
- FLAD1 (flavin adenine dinucleotide synthetase 1)
- GART (phosphoribosylglycinamide formyltransferase, phosphoribosylglycinamide synthetase, phosphoribosylaminoimidazole synthetase)
- GARTL (phosphoribosylglycinamide formyltransferase, phosphoribosylglycinamide synthetase, phosphoribosylaminoimidazole synthetase like)
- GMPS (guanine monophosphate synthase)
- GUCY1A2 (guanylate cyclase 1 soluble subunit alpha 2)
- GUCY1A3 (guanylate cyclase 1 soluble subunit alpha)
- GUCY1B3 (guanylate cyclase 1 soluble subunit beta)
- GUCY1B4 (guanylate cyclase 1, soluble, beta 4)
- GUCY2C (guanylate cyclase 2C)
- GUCY2D (guanylate cyclase 2D, retinal)
- HAAO (3-hydroxyanthranilate 3,4-dioxygenase)
- HPRT1 (hypoxanthine phosphoribosyltransferase 1)
- IDO2 (indoleamine 2,3-dioxygenase 2)
- IMPDH2 (inosine monophosphate dehydrogenase 2)
- KMO (kynurenine 3-monooxygenase)
- KYNU (kynureninase)
- LOC107055115
- LOC431640 (natriuretic peptide receptor A/guanylate cyclase A-like)
- LOC769866 (hypoxanthine-guanine phosphoribosyltransferase-like)
- LOC776992 (uridine-cytidine kinase-like 1-like)
- MT-ATP6
- MT-ATP8
- MTHFD1 (methylenetetrahydrofolate dehydrogenase, cyclohydrolase and formyltetrahydrofolate synthetase 1)
- MTNAP1 (mitochondrial nucleoid associated protein 1)
- NADK (NAD kinase)
- NADK2 (NAD kinase 2, mitochondrial)
- NADSYN1 (NAD synthetase 1)
- NAMPTP1 (nicotinamide phosphoribosyltransferase pseudogene 1)
- NAPRT (nicotinate phosphoribosyltransferase)
- NME1 (NME/NM23 nucleoside diphosphate kinase 1)
- NME2 (NME/NM23 nucleoside diphosphate kinase 2)
- NME3 (NME/NM23 nucleoside diphosphate kinase 3)
- NME5 (NME/NM23 family member 5)
- NME6 (NME/NM23 nucleoside diphosphate kinase 6)
- NME7 (NME/NM23 family member 7)
- NME8 (NME/NM23 family member 8)
- NMRK2 (nicotinamide riboside kinase 2)
- NPPA (natriuretic peptide A)
- NPPC (natriuretic peptide C)
- NPR2 (natriuretic peptide receptor 2)
- NUDT2 (nudix hydrolase 2)
- PAICS (phosphoribosylaminoimidazole carboxylase and phosphoribosylaminoimidazolesuccinocarboxamide synthase)
- PAPSS1 (3'-phosphoadenosine 5'-phosphosulfate synthase 1)
- PAPSS2 (3'-phosphoadenosine 5'-phosphosulfate synthase 2)
- PNP (purine nucleoside phosphorylase)
- PPAT (phosphoribosyl pyrophosphate amidotransferase)
- QPRT (quinolinate phosphoribosyltransferase)
- RFK (riboflavin kinase)
- RFKL (riboflavin kinase)
- RRM1 (ribonucleotide reductase catalytic subunit M1)
- RRM2 (ribonucleotide reductase regulatory subunit M2)
- RRM2B (ribonucleotide reductase regulatory TP53 inducible subunit M2B)
- SHMT1 (serine hydroxymethyltransferase 1)
- SLC4A7 (solute carrier family 4 member 7)
- STOML2 (stomatin like 2)
- TK1 (thymidine kinase 1)
- TK2 (thymidine kinase 2)
- TYMS (thymidylate synthetase)
- UCK1 (uridine-cytidine kinase 1)
- UCK2 (uridine-cytidine kinase 2)
- UCKL1 (uridine-cytidine kinase 1 like 1)
- UMPS (uridine monophosphate synthetase)
- UPP1 (uridine phosphorylase 1)

Identifier: GO:0009165
Synonyms: nucleotide anabolism; nucleotide biosynthesis; nucleotide formation; nucleotide synthesis
Parent terms: is a nucleotide metabolic process; is a nucleoside phosphate biosynthetic process
Child terms with annotated genes: purine nucleotide biosynthetic process (103); pyrimidine nucleotide biosynthetic process (31); cyclic nucleotide biosynthetic process (21); ribonucleotide biosynthetic process (92); 2'-deoxyribonucleotide biosynthetic process (18); diadenosine polyphosphate biosynthetic process (2); pyridine nucleotide biosynthetic process (17); nucleotide salvage (23); flavin adenine dinucleotide biosynthetic process (1)
